# pantoate-beta-alanine ligase activity

Organism: Schizosaccharomyces pombe
Source: Gene Ontology annotations
Aspect: molecular function
Evidence codes: IBA biological aspect of ancestor; IEA electronic annotation

Catalysis of the reaction: ATP + (R)-pantoate + beta-alanine = AMP + diphosphate + (R)-pantothenate.

Genes annotated directly (1):
- pan6 (pantoate--beta-alanine ligase Pan6): enables, IEA; IBA

Identifier: GO:0004592
Parent terms: is a acid-amino acid ligase activity
